Relations of Homo sapiens ARK2N in curated interaction databases, through Pathway Commons

ARK2N interacts with ABT1 (BioGRID) [PMID 33961781]; ALX3 (IntAct/BioGRID) [PMID 28514442, 33961781]; ARRB2 (IntAct/BioGRID) [PMID 28514442, 33961781]; ATF2 (IntAct/BioGRID) [PMID 28514442, 33961781]; BATF3 (IntAct/BioGRID) [PMID 28514442, 33961781]; BBS1 (BioGRID) [PMID 33961781]; BCLAF1 (BioGRID) [PMID 35831314]; BOP1 (BioGRID) [PMID 22863883]; CBX3 (BioGRID) [PMID 34079125]; CCDC140 (BioGRID) [PMID 33961781]; CDC5L (BioGRID) [PMID 29395067]; CDK11A (IntAct/BioGRID) [PMID 23602568, 36736316]; CDK11B (BioGRID) [PMID 36736316]; CDKN3 (BioGRID) [PMID 33961781]; CREB3 (IntAct/BioGRID) [PMID 26186194, 28514442, 33961781]; CSNK2A1 (IntAct/BioGRID) [PMID 32707033, 33961781, 35271311, 36736316]; CSNK2A2 (IntAct/BioGRID) [PMID 23455922, 26186194, 28514442, 32707033, 33961781, 35271311 and 1 more]; CSNK2A3 (BioGRID) [PMID 36736316]; CSNK2B (BioGRID) [PMID 33961781, 35271311]; CT45A5 (BioGRID) [PMID 33961781]; CTSK (IntAct/BioGRID) [PMID 26186194, 28514442, 33961781]; DDIT4L (IntAct/BioGRID) [PMID 32296183]; DGKZ (BioGRID) [PMID 33961781]; DHX40 (BioGRID) [PMID 34079125]; EEF1D (IntAct/BioGRID) [PMID 28514442, 33961781].
ARK2N interacts with EGLN3 (BioGRID) [PMID 26972000]; ELAVL1 (BioGRID) [PMID 19322201]; ELOA2 (BioGRID) [PMID 33961781]; ERG (IntAct) [PMID 35914814]; FEZF1 (BioGRID) [PMID 33961781]; FGF11 (BioGRID) [PMID 33961781]; FGF12 (BioGRID) [PMID 33961781]; FGF8 (IntAct/BioGRID) [PMID 28514442, 33961781]; GOLGA8G (BioGRID) [PMID 33961781]; GPN1 (BioGRID) [PMID 22863883]; H2BW1 (BioGRID) [PMID 33961781]; HASPIN (BioGRID) [PMID 33961781]; HEXIM1 (BioGRID) [PMID 29845934]; HLX (IntAct/BioGRID) [PMID 28514442, 33961781]; HOXC8 (BioGRID) [PMID 33961781]; HSPA1A (BioGRID) [PMID 33961781]; HSPA1B (BioGRID) [PMID 33961781]; HSPA7 (BioGRID) [PMID 33961781]; INO80E (BioGRID) [PMID 33961781]; JAKMIP1 (IntAct/BioGRID) [PMID 32296183]; JUN (IntAct) [PMID 25609649]; JUNB (IntAct/BioGRID) [PMID 28514442, 33961781]; KCNE3 (BioGRID) [PMID 33961781]; KIF1B (BioGRID) [PMID 22863883]; KPNA6 (BioGRID) [PMID 24981860].
ARK2N interacts with LLGL2 (IntAct/BioGRID) [PMID 28514442, 33961781]; LRRK2 (IntAct/BioGRID) [PMID 29513927]; MCRS1 (IntAct/BioGRID) [PMID 32296183]; MED17 (BioGRID) [PMID 33961781]; MORC3 (IntAct) [PMID 35914814]; MRPS33 (BioGRID) [PMID 35831314]; MTHFR (BioGRID) [PMID 24981860]; NRP1 (BioGRID) [PMID 34709727]; NUP43 (BioGRID) [PMID 37689310]; PES1 (IntAct/BioGRID) [PMID 28514442, 33961781]; PIP4K2A (IntAct/BioGRID) [PMID 28514442, 33961781]; PLCD3 (BioGRID) [PMID 33961781]; PLEKHJ1 (BioGRID) [PMID 33961781]; PNKP (BioGRID) [PMID 15385968]; POLR1G (BioGRID) [PMID 34079125]; PPM1G (BioGRID) [PMID 24981860]; PTPN4 (BioGRID) [PMID 27432908]; RECQL4 (BioGRID) [PMID 29229926]; RNF4 (IntAct/BioGRID) [PMID 32296183]; RPL31 (BioGRID) [PMID 34079125]; RPS27A (BioGRID) [PMID 33961781]; RPS5 (BioGRID) [PMID 35831314]; RPS6KA3 (IntAct/BioGRID) [PMID 32707033]; SEC24A (BioGRID) [PMID 22863883]; SHMT1 (BioGRID) [PMID 22863883].
ARK2N interacts with SIRT1 (BioGRID) [PMID 24981860]; SIX5 (BioGRID) [PMID 33961781]; SLC25A51 (BioGRID) [PMID 32877691]; SORBS3 (BioGRID) [PMID 33961781]; SP110 (IntAct/BioGRID) [PMID 24981860, 31753913]; SRP14 (BioGRID) [PMID 33961781]; SRPK1 (IntAct/BioGRID) [PMID 23602568]; SRPK2 (IntAct/BioGRID) [PMID 23602568]; STK17A (BioGRID) [PMID 36736316]; STK17B (BioGRID) [PMID 36736316]; SUMO1 (IntAct/BioGRID) [PMID 16524884, 25416956, 32296183, 35044719]; SUMO1P1 (IntAct/BioGRID) [PMID 25416956]; SUMO2 (BioGRID) [PMID 16524884]; SYT2 (BioGRID) [PMID 33961781]; TAF7L (IntAct/BioGRID) [PMID 28514442, 33961781]; TAX1BP1 (IntAct/BioGRID) [PMID 32296183]; TCEANC2 (IntAct/BioGRID) [PMID 28514442, 33961781]; TCOF1 (BioGRID) [PMID 35831314]; TFPI2 (BioGRID) [PMID 33961781]; TMA16 (IntAct/BioGRID) [PMID 28514442]; TP53BP1 (IntAct/BioGRID) [PMID 29656893]; TRIM25 (BioGRID) [PMID 29117863]; UBA52 (BioGRID) [PMID 33961781]; UBB (BioGRID) [PMID 33961781]; UBC (BioGRID) [PMID 33961781].
ARK2N interacts with UBE2I (IntAct/BioGRID/HPRD) [PMID 16189514, 32296183]; UBE2O (BioGRID) [PMID 24981860]; VSX2 (BioGRID) [PMID 26186194]; XPO1 (BioGRID) [PMID 26673895]; ZFP41 (IntAct/BioGRID) [PMID 26186194, 28514442, 33961781]; ZNF263 (IntAct/BioGRID) [PMID 28514442, 33961781]; ZNF460 (BioGRID) [PMID 33961781]; ZNF550 (IntAct/BioGRID) [PMID 28514442, 33961781]; ZNF692 (IntAct/BioGRID) [PMID 28514442, 33961781]; ZRANB1 (BioGRID) [PMID 35944360]; ZRANB2 (BioGRID) [PMID 22863883]; ZXDB (BioGRID) [PMID 33961781].